protein methyltransferase activity
Danio rerio, Gene Ontology annotations

Catalysis of the transfer of a methyl group (CH3-) to a protein.

Identifier: GO:0008276
Synonyms: protein methylase activity
Parent terms: is a methyltransferase activity; is a catalytic activity, acting on a protein
Child terms with annotated genes: methylated-DNA-[protein]-cysteine S-methyltransferase activity (1); diphthine synthase activity (1); protein-arginine N-methyltransferase activity (9); protein-lysine N-methyltransferase activity (53); protein-L-histidine N-tele-methyltransferase activity (2); histone methyltransferase activity (51); protein carboxyl O-methyltransferase activity (5); N-terminal protein N-methyltransferase activity (2); protein-L-histidine N-pros-methyltransferase activity (1); diphthine methyl ester synthase activity (1)
Aspect: molecular function
Evidence codes: IBA biological aspect of ancestor; IEA electronic annotation; ISS sequence or structural similarity

Genes annotated directly (5):
- mettl21ca (methyltransferase 21C, AARS1 lysine a): enables, IBA
- mettl21e (methyltransferase like 21e): enables, IBA
- ntmt1 (N-terminal Xaa-Pro-Lys N-methyltransferase 1): enables, ISS; IEA
- ntmt2 (N-terminal Xaa-Pro-Lys N-methyltransferase): enables, IEA
- setd3 (SET domain containing 3, actin histidine methyltransferase): enables, IEA

Further genes annotated to more specific terms (71):
antkmt, ash1l, atpsckmt, camkmt, carm1, carm1l, dcph1, dot1l, dph5, eef1akmt1, eef1akmt2, ehmt1a, ehmt1b, ehmt2, etfbkmt, ezh1, ezh2, jarid2b, kmt2a, kmt2ba, kmt2bb, kmt2ca, kmt2cb, kmt2d, kmt5aa,
kmt5ab, kmt5b, kmt5c, mettl13, mettl18, mettl21a, mettl23, mettl9, mgmt, ndufaf7, nsd1a, nsd1b, nsd2, nsd3, pcmt1, pcmtd1, pcmtd2b, pcmtl, prdm16, prdm2b, prdm6, prdm9, prmt1, prmt2, prmt6,
prmt7, prmt8b, setd1a, setd1ba, setd1bb, setd2, setd6, setd7, setdb1a, setdb1b, setdb2, si:dkey-190g11.3, smyd1a, smyd2a, smyd2b, smyd3, smyd4, smyd5, suv39h1a, suv39h1b, vcpkmt
